GO term: cellular response to aldehyde
Species: Rattus norvegicus
Database: Gene Ontology annotations
Description: Any process that results in a change in state or activity of a cell (in terms of movement, secretion, enzyme production, gene expression, etc.) as a result of an aldehyde stimulus.
Identifier: GO:0110096
Parent terms: is a cellular response to oxygen-containing compound
Child terms with annotated genes: cellular response to glyoxal (1); cellular response to methylglyoxal (7); cellular detoxification of aldehyde (18); cellular response to aldosterone (11); cellular response to acetaldehyde (7)
Aspect: biological process
Evidence codes: IEP expression pattern

Genes annotated directly (1):
- Col1a2 (collagen type I alpha 2 chain): involved in, IEP PMID:11295527

Further genes annotated to more specific terms (37):
Ace, Actg2, Adh4, Adh5, Aifm1, Akr1a1, Akr1b1, Akr1b10, Akr1b15, Aldh1a1, Aldh1b1, Aldh2, Aldh3a1, Col1a1, ENSRNOG00000069013, Esd, Gatd1, Hagh, Haghl, Hcn2, Hcn4, Igf1r, Il6, Mapk14, Nr3c2,
Park7, Pnkd, Rdh11, Rdh12, Scnn1a, Scnn1b, Scnn1g, Serpine1, Sgk1, Tgfb1, Tgfbr2, Timp1
